Set: PMC10328386-DataSheet 1.pdf-0-ACVR1B ACVR1B
Species: Homo sapiens
Database: Enrichr library Rummagene kinases
Study: PMC10328386
Set type: gene sets mined from supplementary tables of open-access papers
Resource: https://rummagene.com/

Genes (41):
AKT3 ANKRD11 ARID1B ATRX B4GALT3 BCL6 BMPR1A CCDC120 CD74 CDK8 CEP76 CHD4 CREBBP CUL3 DDX3X DNMT3A EIF1AX EIF1AY EPHA3 ERCC1 ERCC2 EWSR1 FANCA FANCM FGFR2
FLT3 FUBP1 GNA13 GNAQ GUSB H2BC5 H3C13 H3C14 H3C15 HOXB13 IFNGR2 ING1 IRF1 JAK3 KIF5B LATS2
